microRNA set: ARHGAP40
Species: Homo sapiens
Database: miEAA, miRTarBase mature

microRNAs (10):
hsa-miR-4474-3p, hsa-miR-4492, hsa-miR-762, hsa-miR-4498, hsa-miR-6131, hsa-miR-187-5p, hsa-miR-185-3p, hsa-miR-6784-5p, hsa-miR-5001-5p, hsa-miR-4508
